# TG(18:1(11Z)/16:1(9Z)/18:1(11Z))[iso3]

Organism: Homo sapiens
Source: Harmonizome dataset HMDB Metabolites of Enzymes
Set type: metabolite
Association: protein-metabolite associations by manual literature curation
Measurement: association by literature curation

Genes (26):
- APOC2 (apolipoprotein C2)
- CEL (carboxyl ester lipase)
- CES1 (carboxylesterase 1)
- DGAT1 (diacylglycerol O-acyltransferase 1)
- DGAT2 (diacylglycerol O-acyltransferase 2)
- GPAT3 (glycerol-3-phosphate acyltransferase 3)
- LIPC (lipase C, hepatic type)
- LIPE (lipase E, hormone sensitive type)
- LIPF (lipase F, gastric type)
- LIPG (lipase G, endothelial type)
- LPL (lipoprotein lipase)
- MGLL (monoglyceride lipase)
- MOGAT1 (monoacylglycerol O-acyltransferase 1)
- MOGAT2 (monoacylglycerol O-acyltransferase 2)
- MOGAT3 (monoacylglycerol O-acyltransferase 3)
- MTTP (microsomal triglyceride transfer protein)
- P4HB (prolyl 4-hydroxylase subunit beta)
- PLB1 (phospholipase B1)
- PLIN4 (perilipin 4)
- PNLIP (pancreatic lipase)
- PNLIPRP1 (pancreatic lipase related protein 1)
- PNLIPRP2 (pancreatic lipase related protein 2 (gene/pseudogene))
- PNLIPRP3 (pancreatic lipase related protein 3)
- PNPLA2 (patatin like domain 2, triacylglycerol lipase)
- PNPLA3 (patatin like domain 3, 1-acylglycerol-3-phosphate O-acyltransferase)
- PNPLA4 (patatin like domain 4, phospholipase and triacylglycerol lipase)

Link: http://www.hmdb.ca/metabolites/HMDB10442
